Organism: Homo sapiens
Source: Rat Genome Database disease ontology annotations
Evidence codes: EXP inferred from experiment; IAGP association of genotype and phenotype; IMP mutant phenotype; ISO sequence orthology

Genes annotated directly (16):
- ACTG2 (actin gamma 2, smooth muscle): IAGP from ClinVar PMID:25741868
- ADRA1A (adrenoceptor alpha 1A): ISO PMID:20886573
- COL1A1 (collagen type I alpha 1 chain): treatment, ISO PMID:23313213
- COL3A1 (collagen type III alpha 1 chain): treatment, ISO PMID:23313213
- CYP19A1 (cytochrome P450 family 19 subfamily A member 1): IMP PMID:21356374
- ELN (elastin): treatment, ISO PMID:23313213
- FOXF1 (forkhead box F1): IAGP from ClinVar
- HIF1A (hypoxia inducible factor 1 subunit alpha): ISO PMID:12118092
- HTR2A (5-hydroxytryptamine receptor 2A): ISO PMID:23344575
- MED12 (mediator complex subunit 12): IAGP from ClinVar PMID:25741868
- MMP7 (matrix metallopeptidase 7): treatment, ISO PMID:23313213
- NGF (nerve growth factor): treatment, ISO PMID:22795377
- NOS3 (nitric oxide synthase 3): ISO PMID:21256554
- OPTN (optineurin): ISO PMID:16361812
- PTGS2 (prostaglandin-endoperoxide synthase 2): EXP from CTD PMID:15311063
- SOD2 (superoxide dismutase 2): ISO PMID:21060756

Disease: bladder neck obstruction
Blocked urine flow through the bladder neck, the narrow internal urethral opening at the base of the URINARY BLADDER. Narrowing or strictures of the URETHRA can be congenital or acquired. It is often observed in males with enlarged PROSTATE glands.
Identifier: DOID:13948
Synonyms: Bladder Outlet Obstruction; obstruction of bladder neck or vesicourethral orifice; urinary bladder neck obstruction
Parent terms: is a urethral obstruction; is a bladder disease; is a urinary tract obstruction
